Set: glucan biosynthetic process (GO:0009250)
Species: Saccharomyces cerevisiae
Database: YeastEnrichr library GO Biological Process 2018
Set type: genes annotated to a Gene Ontology biological process

Genes (9):
- GLC3 (1,4-alpha-glucan branching enzyme)
- GLC8 (PP1-complex regulatory subunit GLC8)
- GLG1 (glycogenin glucosyltransferase GLG1)
- GLG2 (glycogenin glucosyltransferase GLG2)
- GSY1 (glycogen (starch) synthase GSY1)
- GSY2 (glycogen (starch) synthase GSY2)
- PGM1 (phosphoglucomutase PGM1)
- PGM2 (phosphoglucomutase PGM2)
- UGP1 (UTP glucose-1-phosphate uridylyltransferase)
